Organism: Homo sapiens
Source: Harmonizome dataset GeneRIF Biological Term Annotations
Set type: biological term
Association: gene-biological term associations from literature-supported statements describing functions of genes
Measurement: association by literature curation

Genes (19):
- CD40LG (CD40 ligand)
- HP (haptoglobin)
- G6PD (glucose-6-phosphate dehydrogenase)
- ACKR1 (atypical chemokine receptor 1 (Duffy blood group))
- GYPC (glycophorin C (Gerbich blood group))
- TNF (tumor necrosis factor)
- IL2RA (interleukin 2 receptor subunit alpha)
- VCAM1 (vascular cell adhesion molecule 1)
- FLOT2 (flotillin 2)
- HLA-DRB1 (major histocompatibility complex, class II, DR beta 1)
- ICAM1 (intercellular adhesion molecule 1)
- SAA1 (serum amyloid A1)
- SLC4A1 (solute carrier family 4 member 1 (Diego blood group))
- CD4 (CD4 molecule)
- CAV3 (caveolin 3)
- IL10 (interleukin 10)
- IFNG (interferon gamma)
- FOXP3 (forkhead box P3)
- CAV2 (caveolin 2)

Gene set: vivax
